Compound: JNK Inhibitor II
Species: Homo sapiens
Database: DSigDB
Evidence: kinase inhibitor profiling, RBC panel

Targets (4):
- AURKB (aurora kinase B): 14.93% of control activity at 0.5uM
- CSNK1D (casein kinase 1 delta): 13.08% of control activity at 0.5uM
- DYRK2 (dual specificity tyrosine phosphorylation regulated kinase 2): 14.2% of control activity at 0.5uM
- FLT3 (fms related receptor tyrosine kinase 3): 12.46% of control activity at 0.5uM
